# PMC9132324-pcbi.1010065.s012.xlsx-HP BRAF Mutants M1-Unnamed 7 BRAF

Organism: Homo sapiens
Source: Enrichr library Rummagene kinases
Set type: gene sets mined from supplementary tables of open-access papers
Resource: https://rummagene.com/

Genes (541):
AAK1, ABL1, ABL2, ABR, ACVR1, ACVR1B, ACVR1C, ACVR2A, ACVR2B, ACVRL1, ADCK1, ADCK2, ADCK5, AKT1, AKT2, AKT3, ALK, ALPK1, ALPK2, ALPK3, AMHR2, ANKK1, ARAF, ATM, ATR,
AURKA, AURKB, AURKC, AXL, BAZ1A, BAZ1B, BCKDK, BCR, BLK, BLVRA, BMP2K, BMPR1A, BMPR1B, BMPR2, BMX, BRAF, BRD2, BRD3, BRD4, BRDT, BRSK1, BRSK2, BTK, BUB1, BUB1B,
BUB1B-PAK6, C8orf44-SGK3, CAMK1, CAMK1D, CAMK1G, CAMK2A, CAMK2B, CAMK2D, CAMK2G, CAMK4, CAMKK1, CAMKK2, CAMKV, CASK, CDC42BPA, CDC42BPB, CDC42BPG, CDC7, CDK1, CDK10, CDK11A, CDK11B, CDK12, CDK13, CDK14,
CDK15, CDK16, CDK17, CDK18, CDK19, CDK2, CDK20, CDK3, CDK4, CDK5, CDK6, CDK7, CDK8, CDK9, CDKL1, CDKL2, CDKL3, CDKL4, CDKL5, CERT1, CHEK1, CHEK2, CHUK, CILK1, CIT,
CLK1, CLK2, CLK3, CLK4, COQ8A, COQ8B, CSF1R, CSK, CSNK1A1, CSNK1D, CSNK1E, CSNK1G1, CSNK1G2, CSNK1G3, CSNK2A1, CSNK2A2, CSNK2A3, DAPK1, DAPK2, DAPK3, DCLK1, DCLK2, DCLK3, DDR1, DDR2,
DMPK, DSTYK, DYRK1A, DYRK1B, DYRK2, DYRK3, DYRK4, EEF2K, EGFR, EIF2AK1, EIF2AK2, EIF2AK3, EIF2AK4, EPHA1, EPHA10, EPHA2, EPHA3, EPHA4, EPHA5, EPHA6, EPHA7, EPHA8, EPHB1, EPHB2, EPHB3,
EPHB4, EPHB6, ERBB2, ERBB3, ERBB4, ERN1, ERN2, FAM20A, FAM20B, FAM20C, FASTK, FER, FES, FGFR1, FGFR2, FGFR3, FGFR4, FGR, FJX1, FLT1, FLT3, FLT4, FPGT-TNNI3K, FRK, FYN,
GAK, GASK1A, GASK1B, GRK1, GRK2, GRK3, GRK4, GRK5, GRK6, GSK3A, GSK3B, GTF2F1, GUCY2C, GUCY2D, GUCY2F, HASPIN, HCK, HIPK1, HIPK2, HIPK3, HIPK4, HUNK, IGF1R, IKBKB, IKBKE,
ILK, INSR, INSRR, IRAK1, IRAK2, IRAK3, IRAK4, ITK, JAK1, JAK2, JAK3, KALRN, KDR, KIT, KSR1, KSR2, LATS1, LATS2, LCK, LIMK1, LIMK2, LMTK1, LMTK2, LMTK3, LRRK1,
LRRK2, LTK, LYN, MAK, MAP2K1, MAP2K2, MAP2K3, MAP2K4, MAP2K5, MAP2K6, MAP2K7, MAP3K1, MAP3K10, MAP3K11, MAP3K12, MAP3K13, MAP3K14, MAP3K15, MAP3K19, MAP3K2, MAP3K20, MAP3K21, MAP3K3, MAP3K4, MAP3K5,
MAP3K6, MAP3K7, MAP3K8, MAP3K9, MAP4K1, MAP4K2, MAP4K3, MAP4K4, MAP4K5, MAPK1, MAPK10, MAPK11, MAPK12, MAPK13, MAPK14, MAPK15, MAPK3, MAPK4, MAPK6, MAPK7, MAPK8, MAPK9, MAPKAPK2, MAPKAPK3, MAPKAPK5,
MARK1, MARK2, MARK3, MARK4, MAST1, MAST2, MAST3, MAST4, MASTL, MATK, MELK, MERTK, MET, MINK1, MKNK1, MKNK2, MLKL, MOK, MOS, MST1R, MTOR, MUSK, MYLK, MYLK2, MYLK3,
MYLK4, MYO3A, MYO3B, NEK1, NEK10, NEK11, NEK2, NEK3, NEK4, NEK5, NEK6, NEK7, NEK8, NEK9, NIM1K, NLK, NME1, NME1-NME2, NME2, NME2P1, NME3, NME4, NME5, NME6, NME7,
NME8, NME9, NPR1, NPR2, NRBP1, NRBP2, NRK, NTRK1, NTRK2, NTRK3, NUAK1, NUAK2, OBSCN, OXSR1, PAK1, PAK2, PAK3, PAK4, PAK5, PAK6, PAN3, PASK, PBK, PDGFRA, PDGFRB,
PDIK1L, PDK1, PDK2, PDK3, PDK4, PDPK1, PDPK2P, PEAK1, PHKG1, PHKG2, PIK3R4, PIM1, PIM2, PIM3, PINK1, PKDCC, PKMYT1, PKN1, PKN2, PKN3, PLK1, PLK2, PLK3, PLK4, PNCK,
POMK, PRAG1, PRKAA1, PRKAA2, PRKACA, PRKACB, PRKCA, PRKCB, PRKCD, PRKCE, PRKCG, PRKCH, PRKCI, PRKCQ, PRKCZ, PRKD1, PRKD2, PRKD3, PRKDC, PRKG1, PRKG2, PRKX, PRKY, PRP4K, PSKH1,
PTK2, PTK2B, PTK6, PTK7, PXK, RAF1, RET, RIOK1, RIOK2, RIOK3, RIPK1, RIPK2, RIPK3, RIPK4, RNASEL, ROCK1, ROCK2, ROR1, ROR2, ROS1, RPS6KA1, RPS6KA2, RPS6KA3, RPS6KA4, RPS6KA5,
RPS6KA6, RPS6KB1, RPS6KB2, RPS6KC1, RPS6KL1, RYK, SBK1, SBK2, SBK3, SCYL1, SCYL2, SCYL3, SGK1, SGK2, SGK3, SIK1, SIK2, SIK3, SLK, SMG1, SNRK, SPEG, SRC, SRMS, SRPK1,
SRPK2, SRPK3, STK10, STK11, STK16, STK17B, STK24, STK25, STK26, STK3, STK31, STK32A, STK32B, STK32C, STK33, STK35, STK36, STK38, STK38L, STK39, STK4, STK40, STKLD1, STRADA, STRADB,
STYK1, SYK, TAF1, TAF1L, TAOK1, TAOK2, TAOK3, TBCK, TBK1, TEC, TEK, TESK1, TESK2, TEX14, TGFBR1, TGFBR2, TIE1, TLK1, TLK2, TNIK, TNK1, TNK2, TNNI3K, TP53RK, TPTEP2-CSNK1E,
TRIB1, TRIB2, TRIB3, TRIM24, TRIM28, TRIM33, TRIM66, TRIO, TRPM6, TRPM7, TRRAP, TSSK1A, TSSK1B, TSSK2, TSSK3, TSSK4, TSSK6, TTBK1, TTBK2, TTK, TTN, TXK, TYK2, TYRO3, UHMK1,
ULK1, ULK2, ULK3, ULK4, VRK1, VRK2, VRK3, WEE1, WEE2, WHR1, WNK1, WNK2, WNK3, WNK4, YES1, ZAP70

Study: PMC9132324
